Set: PMC10033690__F1
Species: Homo sapiens
Database: Harmonizome dataset PFOCR Pathway Figure Associations 2024
Description: Sex-differences in prostaglandin signaling: a semi-systematic review and characterization of PTGDS expression in human sensory neurons (Pathway Figure Optical Character Recognition, )
Study: PMC10033690
Link: https://pfocr.wikipathways.org/figures/PMC10033690__F1.html
Set type: pathway
Association: protein-pathway associations extracted from figures in published literature
Measurement: association by literature curation

Genes (13):
MT-CO1 MT-CO2 PGF PTGDR PTGDR2 PTGDS PTGER2 PTGER3 PTGES PTGFR PTGIR PTGIS TBXA2R
